# compound 5a [PMID: 31287314]

Organism: Homo sapiens
Source: Probes & Drugs

Targets (5):
- CA1 (carbonic anhydrase 1): inhibitor; biochemical pActivity 6.07
- CA2 (carbonic anhydrase 2): inhibitor; biochemical pActivity 7.02
- CA4 (carbonic anhydrase 4): inhibitor; biochemical pActivity 5.0
- CA12 (carbonic anhydrase 12): inhibitor; biochemical pActivity 6.11
- CA9 (carbonic anhydrase 9): inhibitor; biochemical pActivity 6.38
